Organism: Homo sapiens
Source: TFLink, small- and large-scale evidence

Targets (2501):
AAMDC, AAMP, ABCB9, ABCF2, ABHD12, ABHD15, ABHD17C, ABI1, ABL2, ABR, ABTB2, ACADSB, ACAP2, ACAP3, ACBD5, ACIN1, ACKR3, ACOX1, ACSS1, ACTB, ACTMAP, ACTN1, ACTN4, ACTR3, ACTR8,
ACVR1, ADAM10, ADAM11, ADAM22, ADAMTS1, ADAMTS15, ADAMTS16, ADAMTS3, ADAMTS4, ADAMTS5, ADAMTS9, ADAMTSL1, ADAR, ADCY6, ADCYAP1, ADD3, ADGRE3, ADGRE5, ADGRG6, ADGRV1, ADIPOR2, ADIRF, ADK, ADNP2, ADRA1D,
ADRM1, AGBL5, AGFG2, AGO2, AGO3, AGPAT1, AGPAT3, AHCTF1, AHCYL1, AHCYL2, AHDC1, AHNAK, AIF1L, AJUBA, AK3, AK4, AKAP1, AKAP8, AKT2, AKT3, ALAD, ALDH1A2, ALDH1L1, ALDH3A2, ALDOA,
ALPK2, ALX4, AMDHD1, AMMECR1, AMOTL1, AMPH, ANK1, ANKRD11, ANKRD12, ANKRD13B, ANKRD17, ANKRD50, ANKRD52, ANKS1B, ANKS3, ANO7, ANO8, ANP32A, ANP32B, ANTXR1, ANTXR2, ANXA3, AP1S3, AP2S1, AP3B2,
AP3D1, AP3M1, AP4S1, AP5M1, APCDD1, APEH, APH1A, APLF, APLN, APOLD1, AQP11, ARB2A, ARC, ARF3, ARHGAP10, ARHGAP21, ARHGAP24, ARHGAP44, ARHGAP5, ARHGEF1, ARHGEF10, ARHGEF12, ARHGEF17, ARHGEF19, ARHGEF2,
ARHGEF28, ARHGEF3, ARHGEF6, ARHGEF9, ARID1A, ARID1B, ARID2, ARID4A, ARID4B, ARID5B, ARL3, ARL6IP6, ARL8B, ARMCX4, ARNT, ARRB2, ART5, ARVCF, ASB1, ASB2, ASF1B, ASGR1, ASH1L, ASMTL, ASPHD1,
ASXL1, ATE1, ATF1, ATF6, ATF7, ATF7-NPFF, ATG10, ATL2, ATMIN, ATN1, ATOH1, ATOH8, ATOSA, ATOSB, ATP13A3, ATP13A4, ATP1A3, ATP1B1, ATP1B2, ATP2A2, ATP2B1, ATP2B3, ATP2C1, ATP5MC2, ATP6V1B1,
ATP6V1B2, ATP6V1E2, ATP7A, ATP8B1, ATPSCKMT, ATXN1, ATXN1L, ATXN2L, ATXN3, ATXN7, AURKC, AUTS2, AVPR1B, AVPR2, AXIN2, AXL, AZI2, B3GALNT2, B3GAT1, B3GNT3, B3GNT4, B4GALNT3, B4GALT6, BAALC, BAHCC1,
BAIAP2, BAIAP2L1, BAMBI, BANP, BAP1, BASP1, BATF3, BAZ1B, BBC3, BBS4, BBX, BCAT1, BCL11B, BCL2, BCL2L12, BCL2L2, BCL3, BCL7A, BCL9, BCL9L, BCOR, BCORL1, BDKRB2, BDNF, BEND3,
BEND5, BEST1, BEX1, BEX3, BFSP1, BHLHE23, BHLHE40, BHLHE41, BICDL1, BICRA, BICRAL, BIRC6, BLTP3B, BLVRA, BMF, BMI1, BMP1, BMP2K, BMP3, BMP4, BMPER, BNC2, BPIFC, BRD10, BRD2,
BRINP2, BRPF3, BRSK1, BRSK2, BRWD3, BSCL2, BTBD2, BZW1, C11orf96, C17orf58, C19orf53, C1GALT1C1, C1orf21, C1QTNF6, C1R, C2orf69, C3orf38, C6orf136, C6orf89, C8orf58, C9orf152, CA13, CA14, CAAP1, CABIN1,
CABLES1, CABP1, CACNA2D3, CACNB3, CACNB4, CACNG4, CACNG5, CACNG6, CACNG7, CACNG8, CADM4, CADPS2, CALCR, CAMK1D, CAMK2B, CAMK2D, CAMK2G, CAMK2N1, CAMK4, CAMKK1, CAMKK2, CAMSAP3, CAMTA2, CAND1, CAP2,
CAPN12, CAPRIN2, CAPS2, CARHSP1, CARMIL1, CASC3, CASK, CASKIN2, CASP9, CAST, CASTOR2, CASZ1, CATSPERG, CAV1, CBFA2T2, CBX2, CBX3, CBX4, CBX8, CCAR1, CCDC106, CCDC117, CCDC18, CCDC3, CCDC33,
CCDC38, CCDC50, CCDC86, CCDC88A, CCDC88B, CCKBR, CCN1, CCND2, CCND3, CCNE2, CCR10, CCSER1, CCT5, CCT6B, CD55, CD63, CD81, CD99, CDC14A, CDC20B, CDC42BPA, CDC42EP1, CDC42EP4, CDC42SE1, CDC50A,
CDCA2, CDH2, CDH22, CDHR1, CDK13, CDK18, CDK4, CDK8, CDK9, CDKL3, CDKN2A, CDS1, CDYL, CEBPB, CEL, CELF1, CELF3, CELF4, CELSR1, CEMIP, CEP170, CEP57, CEP72, CEP85L, CERKL,
CERS4, CERS5, CERT1, CES2, CFAP20, CFDP1, CGGBP1, CGNL1, CHAC1, CHCT1, CHD2, CHD3, CHD8, CHD9, CHEK2, CHN2, CHP1, CHPF, CHRNA2, CHRNG, CHST15, CHST3, CHSY3, CHTF18, CIAO2B,
CIAPIN1, CILP, CIMIP5, CIRBP, CISD1, CIZ1, CKAP4, CKB, CLCF1, CLDN3, CLDND1, CLIC4, CLOCK, CLPX, CLSTN3, CMBL, CMTM3, CMTR1, CNIH3, CNN1, CNN3, CNNM2, CNNM3, CNOT11, CNOT12,
CNR1, CNTNAP1, CNTNAP2, CNTROB, COG4, COL12A1, COL13A1, COL14A1, COL1A1, COL25A1, COL27A1, COL2A1, COL4A3, COL4A4, COL5A1, COL6A3, COL8A1, COLGALT2, COLQ, COQ8B, COQ9, CORO1A, CORO1C, CORO2B, COTL1,
CPEB1, CPEB2, CPLX2, CPNE2, CPNE5, CPPED1, CPSF7, CPT1C, CRACR2B, CRAT, CREB1, CREB3L1, CREBRF, CRHR1, CRIM1, CRIP2, CRLF1, CRMP1, CROCC, CRTC1, CRYBG2, CRYZL1, CSAD, CSF1, CSNK1E,
CSNK1G1, CSNK2A2, CST3, CTBP2, CTCF, CTDP1, CTDSP1, CTIF, CTNNA1, CTNNA2, CTNNBIP1, CTNND1, CTSH, CTSZ, CUEDC1, CUEDC2, CUL1, CUL3, CUTA, CUX1, CUX2, CXXC4, CXXC5, CYLD, CYP1A1,
CYP1B1, CYP7B1, CYTH2, DAB1, DACH1, DACT1, DAP, DBN1, DCAF1, DCAF11, DCBLD1, DCLK1, DCUN1D2, DDI2, DDIT3, DDR1, DDX3X, DDX59, DDX6, DEAF1, DEDD, DEGS1, DENND2A, DENND2B, DENND4B,
DENND4C, DEPDC4, DEPDC5, DHPS, DHRS13, DHRS3, DHX33, DIPK1B, DISC1, DIXDC1, DKK2, DLG3, DLG5, DLK2, DLL3, DLL4, DLX1, DLX4, DMC1, DMPK, DNAAF5, DNAAF8, DNAH10, DNAH2, DNAJB5,
DNAJC14, DNAJC27, DNAJC6, DNM1, DNM1L, DNMT1, DOC2A, DOCK10, DOCK11, DOCK9, DOK1, DOK4, DOK5, DOT1L, DPEP1, DPF3, DPY19L2, DPY19L4, DPYSL2, DPYSL5, DSE, DSTN, DTNA, DTX3, DTX4,
DUSP1, DUSP16, DUSP22, DUSP26, DUSP4, DUSP5, DUSP8, DUSP9, DVL3, DYNLL1, DYNLL2, DYRK1A, DYRK1B, DYRK3, E2F3, E2F7, EBF1, EBF4, ECEL1, ECI2, EDA, EDARADD, EDIL3, EEF1A2, EFCAB13,
EFEMP1, EFHB, EFNA1, EGFR, EGLN2, EGLN3, EGR2, EHD1, EIF1B, EIF3F, EIF4A1, EIF4E2, EIF4ENIF1, ELAVL2, ELAVL3, ELF2, ELK1, ELK3, ELOC, ELOVL1, ELOVL6, EMILIN2, EML2, EMP3, EN1,
ENC1, ENO2, ENO3, ENOX1, ENTPD6, ENTPD8, ENTREP2, EP300, EPB41L1, EPB41L3, EPHA10, EPHA2, EPHB4, EPS8L2, ERAP1, ERBB3, ERBIN, ERC1, ERC2, ERF, ERG, ERICH5, ERICH6, ESAM, ESRRA,
ETFB, ETS1, ETS2, ETV4, ETV5, EVA1A, EVA1B, EXD1, EXOC2, EXOC3L4, EXOC5, EXOC6B, EXOG, EYA4, EZH2, EZR, F8, FAAP100, FAAP20, FADS3, FAM110B, FAM110C, FAM111A, FAM117B, FAM133B,
FAM149A, FAM161A, FAM167A, FAM168A, FAM171B, FAM193A, FAM20A, FAM222B, FAM234A, FAM3C, FAM53C, FAM76B, FANCC, FANK1, FAR2, FAT1, FBLN1, FBN2, FBN3, FBRSL1, FBXL17, FBXL19, FBXO11, FBXO15, FBXO2,
FBXO31, FBXO36, FBXO41, FBXO44, FBXO46, FBXO48, FBXO7, FBXW7, FCGRT, FCHSD2, FDFT1, FER, FERMT1, FEZ1, FFAR2, FGD1, FGF2, FGF20, FGF5, FGFR1, FGFRL1, FHL1, FIBP, FIGN, FIZ1,
FKRP, FLI1, FLT1, FLT3, FMNL3, FN1, FNBP4, FNDC3B, FNDC4, FNDC5, FNTA, FOSL2, FOXA1, FOXA2, FOXB1, FOXC2, FOXD3, FOXF1, FOXF2, FOXG1, FOXJ1, FOXJ3, FOXN2, FOXN4, FOXO3,
FOXP1, FOXP2, FOXP4, FOXQ1, FRAS1, FRMD4A, FRMD4B, FRMD5, FST, FSTL1, FTH1, FUCA2, FUNDC2, FUZ, FXYD1, FXYD5, FXYD7, FZD2, FZD7, G0S2, G3BP2, GAB1, GABBR1, GABRA2, GABRP,
GAD2, GADD45B, GAL3ST4, GALNT13, GALNT7, GALNT8, GALNT9, GAP43, GAS7, GASK1A, GATA3, GATA6, GBA1, GCFC2, GCHFR, GCNT1, GDAP1, GDAP1L1, GDE1, GDF11, GDF15, GDF5, GDPD2, GEMIN7, GET4,
GFI1B, GFRA1, GFRA2, GGA1, GGNBP2, GGPS1, GHR, GINS3, GIPR, GIT1, GJC1, GLCCI1, GLDC, GLI3, GLIPR1L2, GLIS3, GLS, GMFB, GMFG, GMPR, GNAI1, GNAI2, GNAL, GNAO1, GNAQ,
GNAS, GNG8, GNPNAT1, GOLIM4, GON4L, GON7, GPAT3, GPATCH8, GPBP1, GPD2, GPER1, GPHN, GPM6A, GPR137, GPR158, GPR162, GPR19, GPR21, GPR85, GPRC5A, GPRC5C, GPRIN1, GPSM2, GRAMD1A, GRAMD1B,
GRB10, GRB7, GRIA2, GRID1, GRIK3, GRIN3B, GRK3, GRM4, GRM8, GSC, GSE1, GSK3B, GSN, GSTA4, GSTO1, GTF2IRD2B, GTPBP3, GUCY1A2, GVQW3, H2AZ1, H3-3A, HAPSTR1, HAS2, HAUS8, HDAC5,
HDAC7, HDAC9, HDDC2, HDGFL2, HDGFL3, HDHD3, HEBP2, HECTD1, HECTD2, HELT, HEPHL1, HERC4, HES1, HES6, HEY1, HEYL, HGF, HGSNAT, HHIPL2, HIC1, HIGD2B, HIP1R, HIPK1, HIVEP3, HLA-DMA,
HLCS, HLF, HMBOX1, HMCES, HMG20A, HMG20B, HMGA1, HMGA2, HMGB1, HMGCLL1, HMGN2, HNRNPA2B1, HNRNPF, HNRNPK, HNRNPL, HNRNPLL, HNRNPU, HNRNPUL2, HNRNPUL2-BSCL2, HOXA11, HOXA13, HOXA3, HOXA4, HOXA9, HOXB2,
HOXB5, HOXB7, HOXB8, HOXB9, HOXC5, HOXC6, HOXC9, HOXD10, HOXD11, HPGD, HPSE, HPSE2, HRC, HRH2, HRH3, HS2ST1, HS6ST1, HSCB, HSP90AA1, HSPA6, HSPA8, HSPB8, HTR1B, HTR3A, HYAL3,
ICA1L, ID2, ID4, IDNK, IDS, IER2, IFI27L2, IFNAR2, IFNLR1, IFT88, IGF2BP3, IGFBP2, IGFBP6, IGSF21, IGSF9, IKZF2, IKZF4, IKZF5, IL11, IL11RA, IL15, IL15RA, IL17RA, IL17REL, IL20RA,
IL4I1, ILDR1, ILDR2, ILF3, INF2, ING2, INHA, INHBA, INKA2, INPP4B, INPP5B, INPPL1, INSYN2A, INTS6, INTS9, IPMK, IPO8, IQGAP2, IQSEC3, IRF2, IRF3, IRS2, IRS4, IRX3, IRX4,
IRX5, ISLR2, ISM1, IST1, ITGA5, ITGA7, ITGB4, ITGB5, ITM2C, ITPK1, ITPR1, ITPRID2, ITPRIP, ITSN1, JADE2, JAG1, JARID2, JAZF1, JDP2, JOSD2, JPH1, JPH2, JPH4, JUND, KANK1,
KANSL1, KANSL1L, KAT2B, KAT6A, KAT6B, KATNAL1, KAZALD1, KAZN, KCNA1, KCNA5, KCNA6, KCNB1, KCNB2, KCNC1, KCNG1, KCNG3, KCNH3, KCNH7, KCNIP1, KCNIP2, KCNIP3, KCNJ11, KCNJ2, KCNJ4, KCNJ5,
KCNJ8, KCNK2, KCNK7, KCNK9, KCNN4, KCNQ1, KCNS2, KCNV1, KCTD15, KCTD8, KCTD9, KDELR1, KDM1B, KDM2A, KDM3B, KHDRBS1, KIAA0040, KIAA0930, KIAA1671, KIF1A, KIFC2, KIRREL1, KISS1R, KLF10, KLF13,
KLF16, KLF3, KLF6, KLF7, KLHDC9, KLHL22, KLHL32, KLHL9, KLK10, KLLN, KMT2A, KMT2C, KMT2E, KMT5C, KPNA2, KPNB1, KRAS, KRT5, KRT7, KRT8, KRT80, KRTAP10-10, KSR2, L1CAM, L3MBTL3,
LAMA3, LAMB2, LAMB3, LAMC1, LAMTOR2, LAPTM4A, LARGE1, LARP1, LARP6, LBH, LBR, LCK, LCOR, LCORL, LDB1, LDHA, LDLRAD4, LEFTY1, LEMD1, LGI2, LGI4, LGR5, LHFPL2, LHFPL3, LHX6,
LHX9, LIG1, LIMD2, LIN28B, LIN54, LINGO1, LITAF, LLGL2, LMBR1, LMBRD1, LMF1, LMNA, LMNTD2, LMTK1, LMTK3, LOC730098, LONRF1, LONRF3, LOX, LOXL3, LPCAT4, LPIN2, LPL, LRBA, LRCH1,
LRCH2, LRFN2, LRFN4, LRP1, LRRC1, LRRC10B, LRRC14, LRRC28, LRRC37B, LRRC49, LRRC4B, LRRC75B, LRRC8B, LRRFIP1, LRRK2, LRRN2, LRRN4CL, LRSAM1, LRTOMT, LRWD1, LSP1, LST1, LTAP1, LTBP3, LTBP4,
LURAP1, LUZP1, LY6G6E, LYPD1, LYPLA2, LYSMD2, MACF1, MACIR, MACROH2A2, MADD, MAEL, MAFG, MAGI2, MAGIX, MALT1, MAMSTR, MAN1A2, MANEAL, MANSC1, MAP1B, MAP1LC3B, MAP2K1, MAP3K11, MAP3K12, MAP3K14,
MAP3K21, MAP7D1, MAPK11, MAPK12, MAPK8, MAPKAPK3, MARCHF1, MARCHF6, MARCHF7, MARF1, MARK1, MARK4, MARVELD1, MAST2, MATK, MAX, MAZ, MBD5, MBD6, MBOAT7, MBTD1, MCAM, MCF2L, MCF2L2, MCM3,
MCOLN3, MDFIC, MDH2, MDM2, ME1, MECOM, MECP2, MED13L, MED24, MED25, MED6, MEF2A, MEF2C, MEGF11, MEIS2, MEIS3, MEST, MET, METTL21A, METTL26, METTL6, MEX3A, MEX3B, MFAP4, MFGE8,
MFSD12, MGST2, MIB1, MICALL1, MICU3, MIDEAS, MIDN, MIF, MINK1, MIR9-1HG, MKLN1, MKNK2, MLEC, MLF2, MLLT1, MLLT10, MLLT3, MLLT6, MMP11, MMP15, MMP16, MMP23B, MMP24, MMP25, MMP28,
MMRN2, MMS22L, MND1, MNT, MOB1B, MOCS1, MORF4L1, MOV10, MPC2, MPP2, MPPED2, MPST, MRC2, MRI1, MRPL1, MRPL34, MRPL41, MRPS26, MRTFB, MSANTD2, MSL1, MSRB2, MSRB3, MSX1, MTA3,
MTARC2, MTCL1, MTFR1L, MTHFD1L, MTHFSD, MTMR1, MTNAP1, MTSS2, MTX1, MYB, MYH10, MYL3, MYO18A, MYO1B, MYO1C, MYO3A, MYO5B, MYZAP, N4BP2, N4BP2L1, N4BP3, NAA40, NAA80, NAB1, NAB2,
NACAD, NADK2, NAGLU, NAMPT, NANOS3, NBEA, NCALD, NCAM1, NCAPG2, NCOA1, NCOA2, NCOA7, NCOR2, NDE1, NDEL1, NDNF, NDRG4, NDUFA10, NEBL, NEDD1, NEDD4L, NEFL, NEIL2, NELFA, NEMP2,
NEO1, NEUROD1, NEUROG1, NEUROG2, NFAT5, NFATC4, NFE2L1, NFE2L2, NFIA, NFIB, NFIC, NFIL3, NFKB1, NFKB2, NFKBIB, NFKBID, NGFR, NHSL1, NHSL2, NHSL3, NIBAN2, NID1, NIPBL, NKAIN1, NKD1,
NKX2-1, NKX2-2, NKX3-1, NKX6-1, NLE1, NLGN1, NLGN2, NLN, NNMT, NNT, NOL11, NOL4, NOL4L, NONO, NOTCH1, NOVA1, NPAS2, NPAS3, NPAS4, NPDC1, NPEPPS, NPHS1, NPM1, NPM3, NPPC,
NPRL3, NPTN, NPTX1, NR1D2, NR1H3, NR2C2, NR2F1, NR2F6, NR3C1, NR3C2, NR4A1, NR4A2, NR4A3, NRCAM, NREP, NRG2, NRIP1, NRSN2, NSD1, NSUN4, NTAN1, NTF3, NTN1, NTN3, NTN4,
NTNG1, NTS, NUDT22, NUDT4, NUDT4B, NUDT9, NUMA1, NUP133, NUP153, NUP155, NUP43, NUP50, NUP54, NXN, NXNL2, NYAP1, OBSL1, OCIAD1, OGT, OLFM2, OLIG1, ONECUT1, ONECUT2, OPA1, OPRL1,
OPTN, ORC4, ORMDL3, OSBPL10, OSBPL7, OSBPL9, OSMR, OST4, OTX1, OXSR1, P2RX4, P3H3, PABIR2, PABIR3, PACSIN1, PACSIN3, PAFAH1B1, PAIP1, PAK1, PAK2, PAK3, PALLD, PALM2AKAP2, PALM3, PALS2,
PAMR1, PAN3, PANK1, PANK2, PANO1, PAPOLA, PARD3, PARD6B, PARP2, PARP6, PARP8, PATJ, PATZ1, PAWR, PAX1, PAX3, PAXBP1, PBX1, PBX2, PCBP2, PCBP3, PCDH18, PCDH7, PCF11, PCGF5,
PCIF1, PCM1, PCSK2, PDCD4, PDE10A, PDE1B, PDE2A, PDE3A, PDE8A, PDE9A, PDF, PDGFA, PDGFB, PDGFC, PDK1, PDP1, PDS5A, PDXK, PDZD2, PEA15, PEAK1, PER1, PFKP, PFN1, PGAP1,
PGBD2, PGF, PGGT1B, PHF21A, PHF21B, PHF23, PHF24, PHF3, PHF7, PHLDA3, PHLDB1, PHLDB2, PHLPP1, PIEZO1, PIGB, PIGBOS1, PIK3AP1, PIK3C2B, PIK3CA, PIK3CD, PIK3R1, PIM1, PIP4K2A, PIP5KL1, PITPNC1,
PITPNM1, PITX2, PJA1, PJA2, PKD1, PKDCC, PKIA, PKIG, PKM, PLA2G6, PLAAT1, PLAGL1, PLAU, PLAUR, PLCB3, PLCB4, PLCD3, PLCH1, PLCL1, PLD3, PLD6, PLEC, PLEKHA2, PLEKHA5, PLEKHG1,
PLEKHG2, PLEKHG3, PLEKHG4, PLEKHH1, PLEKHO1, PLEKHO2, PLK1, PLPPR2, PLXNA2, PLXNA4, PLXNB1, PLXNB2, PLXNC1, PMAIP1, PMEPA1, PMP22, PNCK, PNKD, PNMA2, PNN, PNPLA2, PNPLA7, PNRC2, POC1B, POFUT4,
POGK, POGLUT3, POGZ, POLK, POLR2A, POLR2H, POMGNT2, PON2, POU2AF3, POU2F2, POU3F2, PPARG, PPDPF, PPIL3, PPM1A, PPM1D, PPM1K, PPM1L, PPM1N, PPP1CC, PPP1R12A, PPP1R12C, PPP1R16A, PPP1R1C, PPP1R9A,
PPP1R9B, PPP2R2A, PPP2R5B, PPP3R1, PPP4R1, PPP4R2, PPP4R3A, PPP4R3B, PPP4R4, PPT2, PRAG1, PRDM11, PRDM6, PRDM8, PRDX1, PRDX4, PRELID3A, PREX2, PRICKLE1, PRICKLE2, PRICKLE3, PRIMA1, PRKAA2, PRKAB2, PRKAR1A,
PRKAR1B, PRKCA, PRKCD, PRKCE, PRKCG, PRKCH, PRKCZ, PRKD2, PRKG1, PRMT7, PROKR1, PROX1, PRPF40A, PRPS2, PRPSAP1, PRR12, PRR14, PRR34, PRR35, PRR5L, PRR7, PRRC2B, PRRT1, PRRT4, PRRX1,
PRSS27, PRSS35, PRTFDC1, PRTG, PRUNE2, PSD2, PSIP1, PSMB3, PSMD10, PSME3IP1, PSMG4, PTBP2, PTCH1, PTCH2, PTEN, PTGER1, PTGER2, PTGIR, PTGIS, PTGR3, PTGS2, PTH1R, PTK6, PTMA, PTMS,
PTOV1, PTPA, PTPN13, PTPN4, PTPN9, PTPRB, PTPRD, PTPRF, PTPRS, PTX3, PURG, PUSL1, PVALB, PYGL, PYROXD2, QKI, QSER1, R3HDM2, R3HDM4, RAB11FIP2, RAB11FIP5, RAB12, RAB15, RAB1A, RAB27A,
RAB28, RAB34, RAB35, RAB6B, RAB8A, RABEP1, RABGAP1, RAD17, RAD52, RAD9A, RAI1, RAI14, RAI2, RANBP9, RAP1A, RAP1GDS1, RAPGEF3, RARG, RASD2, RASGRF1, RASGRP2, RASGRP4, RASL10B, RASSF2, RASSF3,
RASSF7, RAVER2, RBBP7, RBFOX2, RBM14, RBM22, RBM3, RBM39, RBMS2, RCAN3, RCBTB2, RCC2, RCN1, RCOR1, RCOR2, RCOR3, RECQL4, REEP4, REL, REM2, REPIN1, RETREG1, REV3L, RFPL2, RFX3,
RFX5, RFX7, RGL2, RGMB, RGS17, RGS19, RGS20, RGS3, RGS7, RGS9, RHOBTB1, RHOBTB3, RHOC, RHOF, RHOQ, RIBC1, RIC1, RIIAD1, RILP, RILPL1, RIMKLA, RIMKLB, RIMS1, RIMS2, RINL,
RIPOR2, RIPPLY2, RMI1, RNF121, RNF122, RNF130, RNF150, RNF187, RNF19A, RNF207, RNF217, RNF220, RNF43, RNF44, RNFT2, RNPEPL1, ROBO1, ROR1, RPAP3, RPL10A, RPL12, RPL38, RPRD1A, RPS15, RPS6KA2,
RPS6KA3, RPUSD1, RRAGA, RRAGD, RRAS, RREB1, RSF1, RSPH3, RSPO1, RSPRY1, RTN2, RTN4RL1, RUFY3, RUFY4, RUNDC3A, RUNDC3B, RUNX1, RUNX1T1, RUNX2, RXFP4, RXRA, RYBP, S100A10, S100A2, S1PR1,
SACK1A, SACK1B, SALL1, SALL2, SAMD11, SAMD14, SAMD3, SAMD4B, SATB1, SATB2, SAXO1, SAXO5, SCAP, SCAPER, SCARA3, SCARB1, SCG3, SCN2B, SCN3B, SCN4B, SCNM1, SCRT1, SCYL1, SCYL2, SDC2,
SDC3, SDHAF2, SEC14L1, SEC63, SEH1L, SEL1L3, SELENOF, SEMA3A, SEMA3B, SEMA3F, SEMA4B, SEMA4C, SEMA4D, SEMA5B, SEMA6D, SEMA7A, SENP3, SENP6, SEPHS1, SEPTIN10, SEPTIN6, SEPTIN7, SEPTIN8, SEPTIN9, SERPINE1,
SERTAD4, SET, SETBP1, SETD1B, SETD2, SEZ6L2, SFXN2, SFXN5, SGK3, SH2D4A, SH3BGRL2, SH3BP2, SH3BP5, SH3D19, SH3GL1, SH3PXD2A, SH3PXD2B, SHANK1, SHISA5, SHISA7, SHISA8, SHISA9, SHISAL2B, SHKBP1, SHMT2,
SHOX2, SINHCAF, SIPA1L1, SIPA1L3, SIRPA, SIRT1, SIRT5, SIX4, SIX5, SKAP2, SKIDA1, SKIL, SLBP, SLC12A2, SLC12A9, SLC16A1, SLC16A2, SLC16A3, SLC16A6, SLC17A5, SLC17A7, SLC1A2, SLC1A4, SLC1A5, SLC1A6,
SLC22A23, SLC24A4, SLC25A22, SLC25A45, SLC25A6, SLC26A11, SLC27A1, SLC27A3, SLC29A1, SLC29A2, SLC32A1, SLC35A3, SLC35D3, SLC39A1, SLC39A11, SLC3A2, SLC41A3, SLC43A1, SLC44A1, SLC44A3, SLC46A1, SLC4A2, SLC4A3, SLC4A9, SLC66A1,
SLC6A1, SLC6A8, SLC7A5, SLC7A6OS, SLC9A5, SLCO2A1, SLCO4A1, SLCO4C1, SLCO5A1, SLFN5, SLITRK3, SLITRK5, SMAD1, SMAD2, SMAD3, SMAD7, SMAGP, SMAP2, SMARCA2, SMARCC2, SMARCD1, SMARCD3, SMC1A, SMIM22, SMO,
SMOC2, SMPD1, SMTNL2, SMYD3, SNAI1, SNAI3, SNAP25, SNAP29, SNAP91, SNCAIP, SNCG, SNRPA, SNTB1, SNX11, SNX33, SOBP, SORCS1, SOWAHC, SOWAHD, SOX13, SOX2, SOX5, SOX6, SOX7, SOX8,
SP1, SP3, SP6, SP9, SPAG1, SPAG9, SPATS2L, SPEG, SPG7, SPINK2, SPIRE2, SPMIP8, SPOCD1, SPOCK3, SPOPL, SPP1, SPPL2A, SPRED2, SPRY2, SPRY3, SPTAN1, SPTBN1, SPTSSA, SRCAP, SRCIN1,
SRPX2, SRRM2, SRSF10, SSBP2, SSBP3, SSBP4, SSC5D, SSTR3, SSX2IP, ST13, ST3GAL2, ST6GALNAC2, STAC, STAG1, STARD13, STARD3, STAT6, STAU1, STIM2, STK25, STK32A, STK32B, STK32C, STMN3, STOX2,
STRA6, STRN, STRN3, STRN4, STX10, STX16, STX16-NPEPL1, STX6, STXBP5L, STYK1, STYX, STYXL1, SUB1, SURF1, SURF2, SUSD4, SUV39H1, SUZ12, SV2C, SVEP1, SYCE1L, SYCN, SYDE2, SYNC, SYNCRIP,
SYNGAP1, SYNGR3, SYNGR4, SYNJ2, SYNPO, SYPL2, SYT14, SYT2, SYT3, SYT5, TAB2, TAF1, TAF9, TAFA2, TAFA4, TAGLN, TAGLN2, TALDO1, TBC1D10B, TBC1D16, TBC1D30, TBC1D5, TBC1D8, TBC1D8B, TBCC,
TBKBP1, TBL1XR1, TBX1, TBX3, TC2N, TCEAL9, TCF12, TCF4, TCF7, TCF7L1, TCF7L2, TCP11L1, TDH, TEAD4, TEDC1, TELO2, TENM3, TENM4, TENT4A, TES, TEX264, TEX9, TFAP2A, TFAP4, TFB2M,
TFCP2, TFE3, TFEB, TGFA, TGFB1, TGFB3, TGFBR2, TGFBR3, TGIF1, THAP12, THBS3, THOC1, THOC7, THRA, THSD7A, THUMPD2, TIAM1, TICAM2, TIGD1, TIGD2, TIMM21, TIMP1, TIPE1, TIPIN, TLCD1,
TLCD3A, TLCD3B, TLCD4, TLCD4-RWDD3, TLE1, TLE5, TLE6, TLK1, TLK2, TLNRD1, TLX1, TMBIM1, TMBIM6, TMC6, TMED5, TMED7, TMEM132A, TMEM134, TMEM135, TMEM163, TMEM164, TMEM168, TMEM178A, TMEM181, TMEM184A,
TMEM198, TMEM200A, TMEM200B, TMEM217, TMEM237, TMEM245, TMEM25, TMEM250, TMEM255B, TMEM256, TMEM256-PLSCR3, TMEM35B, TMEM37, TMEM39B, TMEM44, TMEM59L, TMEM65, TMEM70, TMEM74B, TMEM86A, TMEM91, TMOD4, TMSB15A, TMSB15B, TMUB1,
TNFAIP2, TNFAIP8, TNFRSF1A, TNIP2, TNK2, TNNT1, TNRC18, TNRC6A, TNRC6B, TNS1, TNS2, TNXB, TOP2B, TOP6BL, TP53BP2, TP53I13, TPBG, TPBGL, TPD52, TPI1, TPM1, TPM2, TPMT, TRABD2B, TRAM2,
TRAPPC1, TRAPPC9, TRARG1, TRAV12-2, TRDMT1, TRERF1, TRIB1, TRIB3, TRIM24, TRIM36, TRIM41, TRIM45, TRIM56, TRIM62, TRIM67, TRIM7, TRIM9, TRIO, TRIP12, TRIP6, TRMU, TRO, TRPA1, TRPC4, TRPC4AP,
TRPS1, TRPT1, TSC1, TSC22D1, TSC22D3, TSC22D4, TSEN54, TSHZ1, TSHZ3, TSKU, TSPAN5, TST, TTC23, TTC39C, TTC6, TTC9, TTC9C, TTLL12, TTYH1, TUBA1C, TUBB2B, TUBB4A, TUBB4B, TUBGCP5, TULP4,
TUT4, TXLNB, TXNDC17, TXNIP, TXNL1, TYRO3, U2AF2, UBAP2L, UBB, UBC, UBE2B, UBE2E3, UBE2H, UBE2L5, UBE2Q1, UBE2R2, UBE2S, UBE2Z, UBE4B, UBL3, UBL4A, UBQLN4, UBTD2, UBTF, UBXN6,
UFL1, UFSP1, UGP2, UNC45A, UNC5C, UNC80, UPP2, URM1, USF2, USP11, USP12, USP14, USP22, USP27X, USP32, USP34, USP38, USP47, USP49, USP54, USP9X, UST, UTP18, UTP4, UTRN,
UTS2B, VAMP2, VASP, VAT1, VAX2, VCAN, VCF1, VGLL3, VILL, VIM, VIPR2, VIRMA, VLDLR, VOPP1, VPS13B, VPS26A, VPS4B, VPS54, VSIG10, VSTM2A, VWA7, WAC, WBP1L, WBP2, WDFY3,
WDR26, WDR43, WDR45, WDR6, WDR7, WDR87, WIF1, WIPF1, WIPF2, WLS, WNT10A, WNT10B, WNT7B, WNT9A, WRN, WSB2, WSCD1, WTIP, WWC2, WWTR1, XKR4, XKR7, XPNPEP3, XPO1, XPOT,
YAP1, YJU2, YPEL4, YWHAB, YWHAH, YWHAQ, YWHAZ, YY1, ZBTB10, ZBTB12, ZBTB14, ZBTB18, ZBTB2, ZBTB20, ZBTB34, ZBTB4, ZBTB41, ZBTB42, ZBTB44, ZBTB7A, ZC3H12C, ZC3HAV1, ZCCHC24, ZCWPW2, ZDHHC2,
ZEB1, ZEB2, ZFAND5, ZFHX3, ZFHX4, ZFP36L1, ZFPM2, ZFTRAF1, ZFX, ZFYVE1, ZFYVE16, ZFYVE9, ZIC2, ZKSCAN2, ZKSCAN3, ZMIZ1, ZMYM2, ZMYM5, ZNF143, ZNF148, ZNF160, ZNF205, ZNF217, ZNF24, ZNF274,
ZNF277, ZNF280B, ZNF280D, ZNF318, ZNF331, ZNF333, ZNF354B, ZNF384, ZNF385A, ZNF395, ZNF396, ZNF423, ZNF432, ZNF444, ZNF462, ZNF467, ZNF507, ZNF521, ZNF524, ZNF546, ZNF566, ZNF580, ZNF581, ZNF608, ZNF641,
ZNF652, ZNF674, ZNF704, ZNF71, ZNF710, ZNF764, ZNF768, ZNF775, ZNF777, ZNF780A, ZNF782, ZNF787, ZNF821, ZNF827, ZNF839, ZNF853, ZNF860, ZNF862, ZNF865, ZNFX1, ZNRF2, ZSWIM2, ZSWIM6, ZSWIM9, ZYX,
ZZZ3

Transcription factor: ZNF398 (zinc finger protein 398)
